Disease: combined oxidative phosphorylation deficiency 40
Species: Rattus norvegicus
Database: Rat Genome Database disease ontology annotations
Description: A combined oxidative phosphorylation deficiency that has material basis in homozygous or compound heterozygous mutation in the QRSL1 gene on chromosome 6q21.
Identifier: DOID:0112117
Synonyms: COXPD40; QRSL1-related COXPD; QRSL1-RELATED DISORDER
Parent terms: is a autosomal recessive disease; is a combined oxidative phosphorylation deficiency
Evidence codes: ISO sequence orthology

Genes annotated directly (2):
- Qrsl1 (glutaminyl-tRNA amidotransferase subunit QRSL1): ISO from OMIM; ISO from ClinVar PMID:17576681
- Zmym2 (zinc finger MYM-type containing 2): ISO from ClinVar PMID:25741868
